Striatonigral degeneration infantile
Homo sapiens, Enrichr library Rare Diseases AutoRIF ARCHS4 Predictions

Set type: genes associated with a disease
Resource: https://amp.pharm.mssm.edu/geneshot/

Genes (200):
SV2B, SLC22A17, RUNDC3A, MAPK8IP2, OLFM1, TOM1L2, DNM1, KCTD2, GABBR1, IDS, PIP5K1C, TOLLIP, STMN3, WBP2, SPRYD3, TNPO2, BRSK1, ACAP3, ASPNAT, CBX7, SCAMP5, MAPK8IP3, MGAT5B, PACSIN1, LGI3,
SCN4B, KIAA0513, RAB3A, SLC6A7, SPTBN4, HPCA, KLC2, RIMS3, MAP3K10, ADGRL1, EEF1A2, CRTC1, CHN1, PDZD4, PTPA, PRKAR1B, PRKCE, PRRC2A, FAM131B, NDRG2, SYT1, SLC8A2, DLG4, IQSEC3, ATN1,
TUBB4A, ATP2B3, NPTXR, CLIP3, CALM3, KCNC3, CPLX1, LMTK3, SLC6A17, FAM168A, PPP2R5B, AGAP3, SULT4A1, KCNH3, VAMP2, PRKCZ, HPCAL4, TLE5, FAM163B, SYP, PNMA8B, PSD, ARHGEF25, ARF3, MADD,
PRRC2B, SYNPR, GRIN2C, SPTBN2, SLC25A23, HCN2, MAPK8IP1, KCNA2, GIT1, PPP3R1, ATXN7L3, CAMK2A, SNPH, AK5, DNAJB2, DIRAS2, CHRM1, KCNS1, NRGN, ADGRB2, SCN1B, SNAP25, CAMK2B, EPB41L1, STX1B,
CA11, ADAM11, NDRG4, CBLN3, CLSTN3, KCNJ9, UNC13A, MAP1A, FAIM2, APBB1, YWHAG, DYNLL2, SNAP91, SBF1, MINK1, KIF1A, THRA, MTURN, DIRAS1, SLC12A5, SEPTIN5, SLC17A7, TNK2, SCN2B, CADM3,
DNAJC5, SYN2, SYN1, FBXO41, AGAP2, ABR, PAQR6, PCDHGC5, KIF5A, KIFC2, NGEF, VSNL1, PI4KA, RAB6B, RASGRF1, ATP2B2, NCS1, SPOCK2, IQSEC2, PHYHIP, DLGAP3, TEF, SRRM2, CAMKK2, KCNC1,
PKD1, CAMTA2, DNAJC6, CPLX2, IGSF8, KCNT1, ANAPC2, UNC5A, GDI1, STXBP1, PHF24, NAPB, DGKZ, MAPRE3, SPTAN1, LYNX1, PPP2R2C, ABCA2, DCTN1, GAS7, KCNQ2, SLC1A2, FBXL16, GABRD, NPTX1,
DLGAP1, NCDN, PPFIA3, RAP1GAP, TMEM151B, KCNJ4, NRXN2, SNCB, IQSEC1, PPFIA4, CNTNAP1, CEND1, SYNGR1, ATP1A3, GRIN1, PPP1R9B, KNDC1, GNAO1, ITPK1, RPH3A, NISCH, CABP1, RP5-1187M17.10, TPPP, KCNAB2
